# autosomal dominant intellectual developmental disorder 46

Organism: Caenorhabditis elegans
Source: Alliance of Genome Resources disease annotations
Evidence codes: IEA electronic annotation

An autosomal dominant intellectual developmental disorder that has material basis in heterozygous mutation in the KCNQ5 gene on chromosome 6q14.

Associated genes (1):
- kqt-1 (Potassium voltage-gated channel subfamily KQT member 5): implicated via orthology, IEA based on KCNQ5 (Hsa)

Identifier: DOID:0080237
Synonyms: autosomal dominant mental retardation 46; INTELLECTUAL DISABILITY, AUTOSOMAL DOMINANT 46; KCNQ5-RELATED CONDITION; MRD46
Parent terms: is a autosomal dominant intellectual developmental disorder
